Set: STKLD1 IDG kinase ARCHS4 coexpression
Species: Homo sapiens
Database: Enrichr library ARCHS4 IDG Coexp
Set type: genes whose expression correlates most with the named gene across public RNA-seq samples
Resource: http://amp.pharm.mssm.edu/archs4

Genes (299):
CTB-79E8.3, HYKK, ZNF674, KIF6, C19orf44, PCDHA14, PLA2G4C, FBXO36, SH2D3A, ZNF793, ANKS3, SLC25A45, DDX20, DBF4B, KCNN1, NME2P1, ABCB9, ZNF8, RP1-296G17.3, RP11-364M6.1, RPL17P1, RP11-586D19.1, INSM2, AMD1P4, HECW1,
OTUD6A, DIO3, DHX40, TIMM8BP2, TMEM126A, HCAR1, EML6, GTF2IP1, TMEM145, CFAP97D1, FAAP24, IZUMO2, FAM24B, PRSS27, RP11-793H13.10, RP11-58E21.1, MATK, TSPAN10, TMEM213, CFAP74, AC011380.8, TRAPPC2B, FRMPD1, RP11-467I20.3, AC008914.1,
PCDHGA8, CTB-50L17.2, C2orf81, RP13-130D24.1, TCEANC2, PRSS40A, CSMD2, TEX11, HERC2P4, ZNF850, CENPVL1, CTD-3107M8.2, BOLA2B, GTF2IRD2, AC010287.1, RPL21P6, SPICE1, RPL21P122, SLC25A16, KRR1, ZNF665, KIAA1549, TPTE2P6, PTMAP5, SLC35E3,
RPSAP43, ZNF713, ZNF716, RPL38P3, LRRC74B, C2CD4D, RP11-809N15.3, NAA16, ERICH1, GPR137C, EEF1A1P21, LETM2, ZNF766, IGHVII-23-1, PTRH1, RP11-266I3.1, RP11-15G8.1, RP4-631H13.5, RP11-111M22.2, PCDHB9, IHO1, FGF22, AP1S3, CACNA1E, C4orf36,
APOBEC3D, TMPRSS11BNL, ZNF774, BNIP3P28, DOCK8-AS1, F2RL3, SH2D6, RP11-793K1.1, RAB42, PDE4C, RPL35P5, ZNF99, AC073065.3, BCL2L14, RP11-339B9.1, THAP6, TRIM66, CATIP, INTS15, RPS3AP42, LINC03042, PLAC8L1, FOXL2NB, ATP2B3, RPL23AP8,
DROSHA, STPG1, TSLIG3C, PTMAP3, PRKRIP1, ZKSCAN3, RP11-382A20.3, FER1L5, SPINK9, RPL35P8, IFT46, RP11-77H9.1, AL354828.2, PDZD7, NPFFR1, RP5-1000K24.2, MTCO3P21, RP11-551L14.4, ZNF969P, RPL27AP5, BRINP1, AC012454.4, KCNAB3, C2orf92, CCDC81,
RP11-386I23.1, ZNF891, LRP2BP, RP11-592N21.1, CLN3, C1orf167, USHBP1, GRM7, RP11-44D5.1, PTGES3L, SLC52A1, COX18, HMGB1P27, PKD1L2, ZNF347, ZDHHC8BP, RPL35P3, ASB18, LRRC37A7P, ACTR3C, YWHAQP5, DPM3, RP11-382N13.1, AC092933.4, ARHGAP42P4,
EFCAB11, IARS2P1, CEACAM22P, RPP14, RNF170, RP4-701O16.5, LRMDA, GDF1, BNIP3P37, LRRC74BNL, RP11-415K20.1, NLRP12, SLC36A2, RP11-356M20.2, MORN4, MORN3, SNX29P2, RP11-286N22.8, ASB3, ZNF844, PLAC8, ZNF321P, ARL5C, RP11-77K12.1, TLCD2,
CTD-2521M24.4, ZNF292, CTB-47B11.1, MAS1, METTL2B, TFAMP1, ARID4A, ARHGAP42P5, CTB-159G17.4, ST7L, ZC3H12D, ARL14EP, MPV17L, THOC3, CTC-539A10.7, TMEM266, CATSPERG, AL353898.1, SFXN2, KCNG4, AC110926.4, AP3B2, NIBAN3, IGFL2, RPL3P5,
RP11-364B6.2, ARHGEF39, AC019109.1, LRRC37BP1, RPS11P5, POLN, PKNOX1, RP11-141O19.1, ZDHHC24, PPATP1, AKR1B15, RPAIN, UGT2A1, RP11-597G23.1, RP11-81A22.5, SLC30A2, ZNF527, HYAL4, AP006285.2, BMP7, GNG4, DUSP28, CA5A, COX20P1, RPS12P21,
ADGRD2, RP11-384C12.1, RP11-108K3.5, OR13I1P, RP11-390M11.1, NIM1K, NUGGC, RP5-882O7.4, TMEM105, PROSER3, FGD5P1, RP11-483K5.2, SYT12, TMCC1, KCTD19, AP006285.1, CACNG8, PDHB, CTC-281F24.3, AGO3, RP11-307A17.2, GARNL3, ZNF70, TFAP4, TMEM203,
SUZ12P1, TFAM, CATSPERB, PIGP, MTND4P30, TPT1P1, PPP5D1P, SLC2A11, SPIRE2, RAD9B, AC111200.2, RPL23AP48, LYRM9, RPSAP10, ZNF677, ZBTB8B, C5AR2, OR7D2, FAM227A, PSMG4, HYPK, FBXL20, SCN3B, RP11-163E9.2
